Organism: Homo sapiens
Source: DisGeNET, curated associations
Class: Disease or Syndrome

Associated genes (30):
- PNPLA3 (patatin like domain 3, 1-acylglycerol-3-phosphate O-acyltransferase): score 0.50; CTD; 2 papers
- CYP2E1 (cytochrome P450 family 2 subfamily E member 1): score 0.39; CTD; 1 papers
- TNF (tumor necrosis factor): score 0.35; CTD; 1 papers
- IL6 (interleukin 6): score 0.33; CTD; 1 papers
- SOD2 (superoxide dismutase 2): score 0.32; CTD; 1 papers
- CAT (catalase): score 0.31; CTD; 1 papers
- MPO (myeloperoxidase): score 0.31; CTD; 2 papers
- TM6SF2 (transmembrane 6 superfamily member 2): score 0.31; CTD; 1 papers
- MBOAT7 (membrane bound acylglycerophosphatidylinositol O-acyltransferase MBOAT7): score 0.31; CTD; 1 papers
- BCL2 (BCL2 apoptosis regulator): score 0.30; CTD; 1 papers
- COL3A1 (collagen type III alpha 1 chain): score 0.30; CTD; 1 papers
- SMAD3 (SMAD family member 3): score 0.30; CTD; 1 papers
- MMP2 (matrix metallopeptidase 2): score 0.30; CTD; 1 papers
- RELA (RELA proto-oncogene, NF-kB subunit): score 0.30; CTD; 1 papers
- TGFB1 (transforming growth factor beta 1): score 0.30; CTD; 1 papers
- TIMP1 (TIMP metallopeptidase inhibitor 1): score 0.30; CTD; 1 papers
- MIR141 (microRNA 141): score 0.30; CTD; 1 papers
- MIR17 (microRNA 17): score 0.30; CTD; 1 papers
- MIR93 (microRNA 93): score 0.30; CTD; 1 papers
- MIR338 (microRNA 338): score 0.30; CTD; 1 papers
- MIR423 (microRNA 423): score 0.30; CTD; 1 papers
- MIR193B (microRNA 193b): score 0.30; CTD; 1 papers
- MIR483 (microRNA 483): score 0.30; CTD; 1 papers
- MIR484 (microRNA 484): score 0.30; CTD; 1 papers
- MIR421 (microRNA 421): score 0.30; CTD; 1 papers
- MIR532 (microRNA 532): score 0.30; CTD; 1 papers
- MIR589 (microRNA 589): score 0.30; CTD; 1 papers
- MIR629 (microRNA 629): score 0.30; CTD; 1 papers
- MIR885 (microRNA 885): score 0.30; CTD; 1 papers
- MIR3615 (microRNA 3615): score 0.30; CTD; 1 papers

Disease: Liver Cirrhosis, Alcoholic
UMLS: C0023891
